microRNA set: Signaling by Type 1 Insulin-like Growth Factor 1 Receptor (IGF1R)
Species: Homo sapiens
Database: miEAA, miRPathDB Reactome mature

microRNAs (29):
hsa-miR-548b-3p, hsa-miR-4643, hsa-miR-145-5p, hsa-miR-429, hsa-miR-8068, hsa-miR-218-1-3p, hsa-miR-143-3p, hsa-miR-466, hsa-miR-140-5p, hsa-miR-302a-5p, hsa-miR-6826-5p, hsa-miR-376c-3p, hsa-miR-4632-3p, hsa-miR-3935, hsa-miR-503-5p, hsa-miR-100-5p, hsa-miR-483-3p, hsa-miR-206, hsa-miR-152-3p, hsa-miR-126-3p, hsa-miR-433-3p, hsa-miR-139-5p, hsa-miR-622, hsa-miR-200b-3p, hsa-miR-4789-3p,
hsa-miR-7109-3p, hsa-miR-125b-5p, hsa-miR-448, hsa-miR-200c-3p
